PIANP (Homo sapiens): relations recorded in MSigDB transcription factor motif sets

PIANP has its expression controlled by GTF3A; HAND1; HOXA9; JUN; MAFG; MEIS1; NFE2; PITX2; TCF3; ZBTB14; ZIC3.